Organism: Homo sapiens
Source: Enrichr library ENCODE and ChEA Consensus TFs from ChIP-X
Set type: target genes near binding peaks of a transcription factor in ChIP experiments

Genes (1280):
AARS2, AASDHPPT, ABCB4, ABCC10, ABCC12, ABCC4, ABHD16A, ABHD4, ABHD5, ABT1, ACAT2, ACBD6, ACCSL, ACSL6, ACTA1, ACTL6B, ACTN4, ADAM12, ADAM23, ADAM29, ADARB2, ADCK1, ADCY5, ADCYAP1, ADGRB1,
ADGRB3, ADGRG3, ADM, ADRA1A, ADRA2A, ADRA2C, ADRB3, AFF1, AGAP1, AGAP3, AGO4, AGTPBP1, AGTR1, AHDC1, AHI1, AIPL1, ALK, AMER3, AMY2B, ANGPT4, ANGPTL3, ANGPTL6, ANK1, ANKRD33B, ANKRD34C,
ANKRD40, ANKS6, ANXA4, AP2M1, AP3B2, APAF1, API5, APLP1, APRT, ARAP3, ARC, ARF4, ARHGAP35, ARHGEF10L, ARHGEF11, ARHGEF18, ARID1A, ARID5A, ARK2N, ARL4C, ARL6IP6, ARMC8, ARPC1A, ARRDC4, ASB10,
ASIC1, ASIC2, ASNS, ASRGL1, ASTN1, ATL1, ATP23, ATP2B2, ATP5MG, ATP6V0A1, ATP6V1B2, ATP6V1H, ATP7B, ATXN7L1, AZIN2, BABAM2, BANF2, BARHL1, BARHL2, BCAN, BCKDHB, BCL3, BCO1, BCOR, BDNF,
BEST2, BET1, BHLHE23, BIK, BLCAP, BLNK, BLOC1S4, BMAL1, BMP2, BMPR1B, BNC1, BNIP2, BPIFA3, BRD1, BRINP1, BRINP2, BRINP3, BRSK2, BSX, BTBD9, BUB3, C11orf87, C16orf78, C18orf54, C19orf67,
C1QA, C1QL2, C6orf118, C8orf34, C8orf82, CA3, CA4, CA8, CABP1, CABP7, CACNA1A, CACNA1D, CACNA1E, CACNA1H, CACNA2D2, CACNA2D4, CACNG1, CACNG2, CACNG5, CACYBP, CADM1, CADM3, CADPS, CALB1, CALM1,
CALM2, CALN1, CAMK2A, CAMK2B, CARMIL2, CARTPT, CBLN1, CBLN4, CCDC158, CCDC174, CCDC33, CCDC50, CCL17, CCNB2, CCNC, CCNF, CCNL1, CCSER2, CD1D, CD300E, CD86, CDC42EP5, CDC42SE2, CDH13, CDH2,
CDH22, CDH26, CDH4, CDH6, CDH8, CDK18, CDK5R1, CDK5R2, CDK8, CELF2, CELF3, CELF4, CELF6, CELSR3, CEP68, CEP70, CFAP298, CFP, CHCHD3, CHD6, CHGA, CHGB, CHIC1, CHKA, CHL1,
CHRD, CHRM3, CHRM4, CHRNB4, CHST1, CHST8, CIDEA, CIITA, CIMAP1C, CIPC, CLBA1, CLEC4F, CLEC6A, CLSTN2, CLVS1, CMKLR1, CNGA3, CNNM1, CNOT10, CNOT4, CNRIP1, CNTN3, CNTNAP2, CNTNAP4, COL6A6,
COL8A1, COPS2, COX10, CPEB2, CPLX2, CPNE4, CPNE9, CPSF1, CPT1B, CPXM2, CPZ, CRADD, CRELD2, CRH, CRHR1, CRHR2, CRIP2, CRMP1, CRTAC1, CRY1, CRY2, CRYBA2, CRYBA4, CSF3R, CTBP1,
CTBP2, CTNNB1, CTNNBL1, CTNND2, CUX2, CXXC5, CYB5R4, CYB5R5, CYC1, CYLD, CYP1B1, CYP2E1, CYP46A1, CYP4F8, CYRIA, DAD1, DAPK1, DBH, DBNDD2, DCP1A, DCSTAMP, DCUN1D4, DCX, DDX20, DDX3Y,
DDX56, DEF6, DENND2A, DGKG, DHDDS, DHRS7, DHX35, DIAPH3, DIPK2A, DISP2, DLGAP1, DLGAP2, DLGAP3, DLGAP4, DLX4, DMRTA2, DNAAF10, DNAAF11, DNAI1, DNAJA3, DNAJB5, DNAJC18, DNAJC6, DNER, DNM1,
DNMT3A, DOK5, DOT1L, DPF2, DPP10, DPP6, DPPA3, DPYSL4, DPYSL5, DRC11, DRD1, DRD2, DRD5, DSCAM, DUSP2, DYNC1LI1, DYNC2I2, DYNLL2, DYRK1A, DYRK3, DYSF, E2F2, E2F7, ECEL1, EDIL3,
EDN1, EDN2, EEA1, EEF1A2, EEF2KMT, EFCAB6, EFHB, EFNA2, EFNB3, EFR3A, EGR4, EHMT1, EID2, EIF3M, EIPR1, ELAVL2, ELAVL4, ELFN2, ELMO1, ENC1, ENDOV, ENOX1, ENPP7, EPC2, EPHA10,
EPHA4, EPHA8, EPM2A, EPS8L1, ERC2, ERG, ERICH3, ERMARD, ESRRB, ESS2, EVC, EXOC3L1, EXOC4, EXOSC5, EXTL3, EYA2, F12, FADS1, FAM114A2, FAM13C, FAM161A, FAM78B, FBXL15, FBXL18, FBXO41,
FBXW11, FBXW7, FCGR1A, FES, FGD2, FGF14, FGFBP3, FGG, FHOD3, FIG4, FIS1, FITM2, FLNB, FLRT1, FNBP1L, FNTB, FOSB, FOXA2, FOXB1, FOXD1, FOXE1, FOXI2, FOXK1, FOXO6, FSTL4,
FSTL5, FTMT, FXYD4, FXYD6, GABARAPL2, GABRA2, GABRB3, GABRD, GAD1, GAD2, GALK2, GALNT10, GALNT13, GALNT18, GALNT9, GALR1, GARNL3, GATB, GBX1, GCC1, GCFC2, GDAP1, GDAP1L1, GFI1B, GFM2,
GHITM, GHSR, GIT1, GJB5, GLDN, GLI3, GLRA1, GLRA2, GLRA3, GLRB, GLRX3, GLT1D1, GNA13, GNA15, GNAO1, GNG4, GNS, GOLGA7B, GP2, GP5, GPATCH1, GPATCH2L, GPCPD1, GPHN, GPIHBP1,
GPM6A, GPR12, GPR149, GPR158, GPR26, GPR6, GPRC5B, GPS2, GRB10, GRID1, GRIK2, GRIK4, GRIK5, GRIN2A, GRIN2C, GRIP1, GRIP2, GRIPAP1, GRM4, GSE1, GSX1, GTF2E1, GTPBP3, GTSF1L, GUCY1B2,
HAGHL, HCN2, HCRT, HDAC4, HEMK1, HES1, HES2, HES3, HHAT, HIPK3, HK2, HKDC1, HLA-A, HLA-E, HLX, HMGB4, HNF4A, HNRNPD, HOMER2, HOPX, HPCA, HPD, HRH2, HRH3, HSPA4,
HTR1A, HTR3A, HTR5A, HTR6, ID4, IFNAR2, IFT27, IGF2BP1, IGFALS, IGFBPL1, IGSF21, IHH, IL10RB, IL12RB1, IL17RA, IL17RD, IL27RA, IL6R, INA, INHBB, INSYN1, INTS14, IPCEF1, IPMK, IPO13,
IQSEC1, IQSEC3, IRX2, IRX4, ITSN2, JADE2, JAG2, JAK3, JAKMIP1, JPH3, JPH4, JRK, KANSL3, KATNA1, KAZALD1, KCNAB2, KCNC1, KCNC2, KCND3, KCNH3, KCNH6, KCNH7, KCNIP1, KCNJ15, KCNJ6,
KCNK12, KCNK5, KCNK9, KCNMB2, KCNS2, KCNT1, KCTD13, KCTD5, KDM4C, KDM7A, KHDRBS3, KIAA0513, KIAA2013, KIF13A, KIZ, KLC1, KLF13, KLF3, KLF5, KLF6, KLF7, KLHL7, KLHL8, KMT5B, KMT5C,
KNCN, KPNB1, KRABD3, KRCC1, KRT14, KRT76, KRT86, KY, L1CAM, L3MBTL4, LAMP5, LDAH, LDB2, LEMD1, LEMD2, LETM2, LETMD1, LGALS3, LGR5, LHFPL4, LHFPL5, LHX2, LHX4, LHX5, LIN28A,
LIN28B, LINGO1, LINGO2, LIPI, LMO1, LOC101928991, LPAR3, LRATD1, LRFN2, LRFN3, LRIT2, LRP1, LRP11, LRRC15, LRRC4C, LRRC61, LRRN2, LRRN3, LRTM2, LSG1, LY6H, LYPD6B, LZTS2, MACROD1, MACROH2A1,
MAD1L1, MAMDC2, MAN2B2, MANEAL, MANF, MAP1B, MAP1LC3B, MAP2K5, MAP3K7, MAP3K9, MAP4K1, MAPK8IP1, MAPK8IP2, MAPKAP1, MAPKAPK2, MAPRE3, MAPT, MARCO, MAT2B, MATN1, MB21D2, MC3R, MCHR1, MCPH1, MED10,
MED13L, MED27, MEGF11, MELK, METTL13, METTL21A, MFAP3, MFNG, MGAT3, MGAT5B, MIMS2, MISP, MKLN1, MMP24, MMS22L, MOB3C, MOBP, MOV10, MPPED1, MRAS, MRM1, MRPS33, MRPS5, MSI2, MSL1,
MSRA, MSRB2, MTMR3, MTMR9, MTUS2, MYCN, MYEF2, MYH14, MYO16, MYO5B, MYOD1, MYT1, MYT1L, N4BP3, NAA35, NAGPA, NALF2, NANOG, NAV2, NCALD, NCKAP5, NCLN, NCS1, NDUFB3, NECTIN1,
NECTIN2, NEDD4L, NEFL, NEFM, NEK11, NELL1, NELL2, NEO1, NEUROD1, NEUROD2, NEUROD4, NEUROG3, NF2, NFASC, NGDN, NKAIN4, NKX3-2, NME7, NMNAT2, NMS, NMUR2, NOA1, NOS1, NPAS4, NPDC1,
NPEPL1, NPHP3, NPM1, NPPA, NPPB, NPTX1, NPTX2, NPTXR, NR1D1, NR2E1, NR2F1, NR2F2, NR4A1, NRCAM, NRF1, NRG3, NRSN1, NRXN1, NRXN2, NRXN3, NSF, NSUN2, NSUN3, NTM, NTRK2,
NTRK3, NTSR2, NUP210, NUP43, NVL, NWD1, NXPH1, NXPH2, OGDH, OLFM1, OLFM3, OLFM4, OMA1, ONECUT1, ONECUT2, OR1D2, OR8D2, OR9K2, ORC5, OS9, OSBP2, OSBPL3, OTOA, OTOP3, OTOR,
OTP, OTUD7A, P4HTM, PACRGL, PADI4, PAH, PAPOLA, PARM1, PAX2, PAX4, PAX8, PAXIP1, PBX3, PCBD1, PCDH1, PCDH15, PCDH17, PCDH8, PCDHA2, PCDHAC1, PCIF1, PCNX4, PCSK1, PCSK2, PDCD6IP,
PDE2A, PDE4DIP, PDSS1, PDYN, PGBD5, PGK2, PHF12, PHF2, PHYHIPL, PIGS, PIK3AP1, PIK3CB, PIM3, PITPNM2, PIWIL1, PKDCC, PLA2G6, PLAT, PLCD4, PLCE1, PLCH2, PLEKHB2, PLEKHF2, PLET1, PLOD3,
PLPPR1, PLXNA4, PMAIP1, PNMA2, PNPLA3, PODXL, POLR2B, POMC, POMGNT2, POU2F2, POU3F2, POU4F1, POU4F2, PPARGC1B, PPFIA2, PPIP5K1, PPM1D, PPM1E, PPP1R13L, PPP1R26, PPP2R2C, PPP2R5C, PPP3CA, PPP4R4, PPP6C,
PRDM16, PRELID3B, PRIMA1, PRKAR2A, PRKCA, PRKCB, PRKCE, PRKD1, PRKG1, PRM1, PRMT8, PRND, PROC, PROM2, PRR5L, PSD2, PSD3, PSMB2, PSMF1, PSMG3, PTEN, PTF1A, PTGIS, PTHLH, PTK2B,
PTPN1, PTPN11, PTPRD, PTPRN, PTPRN2, PTPRT, PTPRU, PURA, PUS3, PUS7L, PZP, QKI, QSOX2, QTRT1, RAB11FIP4, RAB39A, RAB7A, RABAC1, RABEP2, RAC2, RACK1, RAD23B, RAD51, RAD54L2, RAF1,
RAMP2, RAPGEF1, RAPGEF6, RASGEF1C, RASSF3, RBFA, RBFOX1, RBMXL2, RBMY1A1, RBP7, RDM1, REEP2, RELL2, RELN, RESP18, REST, RFX4, RFXANK, RGR, RHBDL3, RHCG, RHOT1, RIC3, RIMS2, RIMS3,
RIMS4, RIPPLY3, RNF125, RNF32, ROPN1L, RORA, RPH3A, RPL14, RPL38, RPL7L1, RPLP1, RPRML, RPS15A, RRAGC, RTBDN, RTL6, RTL9, RTN2, RTN4R, RTP1, RTTN, RUFY1, RUNDC3A, RXFP3, RXRA,
RYBP, RYR2, S1PR4, SAG, SALL3, SAMD3, SAP30, SATB2, SAXO2, SBK1, SC5D, SCAMP5, SCAP, SCEL, SCG3, SCGN, SCML2, SCN10A, SCN3B, SCNN1G, SCRT1, SEC14L1, SEC14L3, SEC16B, SEC22B,
SEC23IP, SEL1L, SEMA4F, SEMA6A, SEMA6D, SENP2, SESN2, SEZ6, SEZ6L2, SGCD, SGK1, SGSM1, SGTA, SHFL, SHOX2, SIK1, SIK2, SIX6, SKOR1, SLC12A5, SLC12A7, SLC17A6, SLC24A2, SLC25A21, SLC25A26,
SLC25A33, SLC26A7, SLC26A9, SLC28A3, SLC2A9, SLC30A5, SLC31A2, SLC32A1, SLC33A2, SLC35B4, SLC35H1, SLC37A3, SLC39A3, SLC5A11, SLC5A5, SLC6A11, SLC6A5, SLC7A14, SLC8A2, SLC8A3, SLC9A7, SLC9A9, SLCO2B1, SLIT1, SLITRK1,
SMAD2, SMARCAL1, SMARCC1, SMARCD3, SMIM14, SMYD3, SNAP25, SNCB, SNRK, SNTG1, SNX29, SORBS1, SORCS1, SORCS3, SORL1, SOX1, SOX4, SP110, SPATA19, SPATA2, SPATA32, SPDEF, SPDL1, SPIRE2, SPMIP5,
SPNS3, SPPL2B, SPPL2C, SPRED3, SPSB1, SPTBN4, SPTLC3, SRD5A1, SRM, SRPK1, SRRM4, SRXN1, SST, ST18, ST6GALNAC3, ST6GALNAC5, ST8SIA3, ST8SIA5, STAC, STAMBP, STC2, STK17B, STK32C, STK38, STMN2,
STMN3, STX16, STX1A, SUCNR1, SUDS3, SUGP2, SULF2, SULT4A1, SUPT16H, SWT1, SYN2, SYNDIG1L, SYP, SYPL2, SYT1, SYT14, SYT17, SYT3, SYT4, SYT7, SYT9, TAC4, TADA1, TAF1B, TAGAP,
TAS1R3, TBC1D19, TBC1D2, TBC1D22A, TBC1D32, TBC1D7, TBCD, TBKBP1, TBL1XR1, TBX19, TBX20, TBX21, TCERG1L, TCIM, TCL1A, TENM2, TENT4A, TERF2IP, TEX101, TEX264, TFAP2C, TFAP2D, THOC5, THY1, TJP1,
TLE3, TLK2, TLL1, TLL2, TLR4, TLR9, TLX1, TM9SF3, TMC1, TMCC3, TMED4, TMED9, TMEM106A, TMEM114, TMEM121, TMEM121B, TMEM126A, TMEM126B, TMEM128, TMEM132D, TMEM132E, TMEM144, TMEM151A, TMEM151B, TMEM174,
TMEM179, TMEM18, TMEM198, TMEM232, TMEM242, TMEM260, TMEM41A, TMEM43, TMEM63C, TMEM86B, TMPO, TMPRSS13, TNFRSF11A, TNNI3K, TNR, TNRC18, TOP1, TOR1B, TP53I11, TP53RK, TP73, TPH2, TPK1, TPP1, TPPP,
TPRA1, TRAF1, TRAPPC8, TRAPPC9, TRERF1, TRIM17, TRIM31, TRIM44, TRIM62, TRIM9, TRIP12, TRMT44, TRMT61A, TRPC3, TRPC7, TRPM3, TSN, TTC14, TTC22, TTC39B, TTI1, TTL, TUBB3, TULP4, TUSC3,
TWIST2, TXNRD1, UBE2E1, UBE2Q1, UBR2, UBXN10, UCK2, UCN, UMODL1, UNC5A, UNC5CL, UNC5D, USP30, USP47, USP7, USP9Y, UTP25, UXS1, VAMP3, VAT1L, VEPH1, VIP, VPS13A, VPS33A, VPS37B,
VRK1, VRK3, VSTM2B, VSTM2L, VWC2L, WASF1, WASF3, WDR1, WDR11, WDR25, WIPI2, WNK1, WNT3A, WNT7B, XKR4, XKR7, XPO7, YIF1A, YJU2, YTHDF1, YWHAH, YY1, ZBTB18, ZBTB21, ZBTB49,
ZC3H10, ZC3H12A, ZC3H3, ZCCHC14, ZCCHC7, ZDHHC2, ZFAND2A, ZFAT, ZFP2, ZFPM1, ZMIZ1, ZNF207, ZNF326, ZNF423, ZNF536, ZNF579, ZNF638, ZNF653, ZNF654, ZNF665, ZNF672, ZNF689, ZNF704, ZNF784, ZNF787,
ZNF865, ZNF91, ZNHIT3, ZSWIM5, ZXDC

Gene set: REST_CHEA
